Organism: Macaca mulatta
Source: Gene Ontology annotations
Aspect: biological process
Evidence codes: IEA electronic annotation

Genes annotated directly (3):
- EFEMP2 (EGF containing fibulin extracellular matrix protein 2): involved in, IEA
- MYLK (myosin light chain kinase): involved in, IEA
- PROX1 (prospero homeobox 1): involved in, IEA

GO term: aorta smooth muscle tissue morphogenesis
The process in which the structure of the smooth muscle tissue surrounding the aorta is generated and organized. An aorta is an artery that carries blood from the heart to other parts of the body.
Identifier: GO:0060414
Parent terms: is a muscle tissue morphogenesis; part of aorta morphogenesis; part of smooth muscle tissue development
